Organism: Homo sapiens
Source: Gene Ontology annotations
Aspect: biological process
Evidence codes: IMP mutant phenotype

Genes annotated directly (1):
- WNT4 (Wnt family member 4): involved in, IMP PMID:12949260

GO term: negative regulation of testicular blood vessel morphogenesis
Any process that stops, prevents, or reduces the frequency, rate or extent of blood vessel morphogenesis in the testicle.
Identifier: GO:0061369
Parent terms: is a negative regulation of blood vessel morphogenesis
